signal transduction involved in G2 DNA damage checkpoint
Homo sapiens, miEAA, miRPathDB GO Biological process mature

microRNAs (1):
- hsa-miR-26a-5p
